# TG(16:0/22:5(7Z,10Z,13Z,16Z,19Z)/20:5(5Z,8Z,11Z,14Z,17Z))

Organism: Homo sapiens
Source: Harmonizome dataset HMDB Metabolites of Enzymes
Set type: metabolite
Association: protein-metabolite associations by manual literature curation
Measurement: association by literature curation

Genes (34):
APOA1, APOA4, APOA5, APOB, APOC3, APOE, CD36, CEL, CES1, CETP, CPT1A, CPT1B, CPT2, DGAT1, DGAT2, LIPA, LIPC, LIPE, LIPF, LIPG, LPL, MGLL, MOGAT1, MOGAT2, MOGAT3,
MTTP, P4HB, PLB1, PNLIP, PNLIPRP1, PNLIPRP2, PNPLA3, PNPLA4, SLC27A1

Link: http://www.hmdb.ca/metabolites/HMDB44609
